Organism: Danio rerio
Source: Gene Ontology annotations
Aspect: biological process
Evidence codes: IBA biological aspect of ancestor; IEA electronic annotation; IGI genetic interaction; IMP mutant phenotype

Genes annotated directly (9):
- atp6v1h (ATPase H+ transporting V1 subunit H): acts upstream of or within, IMP PMID:28158191
- bglap: involved in, IEA
- bglapl: involved in, IEA; IBA
- edar (ectodysplasin A receptor): acts upstream of or within, IMP PMID:18833299
- gnptab (N-acetylglucosamine-1-phosphate transferase subunits alpha and beta): acts upstream of or within, IGI with ctsk PMID:26404503; IMP PMID:26404503
- lrif1 (ligand dependent nuclear receptor interacting factor 1): acts upstream of or within, IGI with ZFIN:ZDB-GENO-240313-15 PMID:35739109; IMP PMID:35739109
- smchd1 (structural maintenance of chromosomes flexible hinge domain containing 1): acts upstream of or within, IGI with ZFIN:ZDB-GENO-240313-15 PMID:35739109; IMP PMID:35739109
- sulf2a (sulfatase 2a): involved in, IEA
- sulf2b (sulfatase 2b): involved in, IEA

Further genes annotated to more specific terms (38):
atp2b1a, bmp7b, chrna1, csf1ra, cyp26b1, efemp1, foxd3, foxe1, gja1b, gnas, jag1b, kat2a, kat2b, kif5ba, kif5bb, kmt2d, ltbp1, mef2ca, megf6a, megf6b, nkx3-2, notch2, ostn, phospho1, piezo1,
rap1b, runx2b, sh3pxd2b, sp7, specc1lb, spi1b, tsku, tspeara, tspearb, wls, wnt16, wnt5b, wrn

GO term: bone development
The process whose specific outcome is the progression of bone over time, from its formation to the mature structure. Bone is the hard skeletal connective tissue consisting of both mineral and cellular components.
Identifier: GO:0060348
Parent terms: is a animal organ development; part of skeletal system development
Child terms with annotated genes: bone morphogenesis (33); bone maturation (4); bone cell development (2); bone growth (7)
